Organism: Homo sapiens
Source: MSigDB 2026.2.Hs, GO biological process

Members (214):
NPHS1, TCAP, TPM1, RBPJ, FGF3, LARGE1, DES, SPEG, MIR143, BMP2, MSC, MKX, DLL4, SGCG, EGR3, FGFR2, ZBTB42, CSRP3, SIRT2, TNNI3, SCN11A, MYLK2, MEGF10, PROX1, MYLK,
SOX15, KLHL41, FOXP2, PPP3CB, COL6A3, SGCD, DSP, MYOD1, TEAD4, MYH15, TNNC1, RYR2, TCF21, HAND1, LMNA, EDNRA, LRP2, CHRND, S1PR1, SOX6, MSTN, BMP4, TRIM72, MYMX, MTPN,
SHH, POPDC1, DDX5, COL6A1, TNNT2, VPS54, BMPR1A, CAPN3, MAPK12, CHD2, TBX1, CHODL, UTRN, VAMP5, MIR195, LEMD2, FKTN, PLEC, MYL3, ZBTB18, TCF12, MEF2C, CAV2, MYL11, NACA,
SFMBT1, FHL3, FOXH1, CAV1, SIX1, LMOD3, ITGA11, RBM24, UQCC2, ACTN3, MYL6B, MED1, MYF5, CXCL10, CTNNB1, MEF2D, GPC1, PKP2, KY, MYOZ1, MYOM1, CACNA1H, TGFBR1, TWIST1, MYOZ3,
ZFPM1, USP19, DISP1, CFLAR, MCUB, ENG, KAT8, DCANP1, RPL3L, FKBP1A, NRG1, IGF2, CNTNAP1, EGR2, NEUROG1, TGFB1, MYOG, BORCS8-MEF2B, MIR1-1, TGFBR3, MYH7, NEURL1, MYORG, MYL6, EVC,
ANKRD2, SMTN, NEB, MYL2, MEF2B, SVIL, ACTA1, S100B, IGSF8, JPH2, WNT3A, MIR145, NKX2-5, EEF2, MRTFB, MEF2A, SELENON, ITGB1BP2, HEY2, AKIRIN1, CTF1, BASP1, CASQ1, RTL1, POU6F1,
STRA6, ITGA7, PAX7, TAGLN, COL3A1, MYOZ2, SIX4, MYH6, ASS1, FBXO22, MYOCD, SGCB, FHL1, TGFB2, MYH14, NR1D2, TTN, SKIL, MYF6, FXR1, HDAC9, FGF8, EPHB1, ACTC1, SMAD4,
SMAD7, TBX20, NOTCH1, VRK3, DLL1, FOXL2, ISL1, FER1L6, DMD, EFEMP2, EMD, CHRNA1, CAV3, SGCA, TIFAB, IGF1, RYR1, MYOM2, RCAN1, MYH3, SGCE, PPP3CA, COPRS, POU4F1, BMP10,
CCNT2, DDX17, SHOX2, MYBPC3, HBEGF, CYP26B1, ZFPM2, WT1, SKI, ANKRD1, NOG, KLHL40, LAMA2, BMAL1

Gene list: GOBP_MUSCLE_ORGAN_DEVELOPMENT
muscle organ development
Exact source: GO:0007517
